Set: klinefelter's syndrome
Species: Homo sapiens
Database: Harmonizome dataset DISEASES Curated Gene-Disease Association Evidence Scores
Description: No OMIM mapping, confirmed by DO. [LS]. (Human Disease Ontology, DOID_1921)
Set type: disease
Association: gene-disease associations by integrating evidence from manual literature curation
Measurement: association by literature curation

Genes (23):
- KISS1R (KISS1 receptor)
- KISS1 (KiSS-1 metastasis suppressor)
- PROKR2 (prokineticin receptor 2)
- FGF8 (fibroblast growth factor 8)
- WDR11 (WD repeat domain 11)
- CHD7 (chromodomain helicase DNA binding protein 7)
- FLRT3 (fibronectin leucine rich transmembrane protein 3)
- HS6ST1 (heparan sulfate 6-O-sulfotransferase 1)
- SPRY4 (sprouty RTK signaling antagonist 4)
- ANOS1 (anosmin 1)
- NSMF (NMDA receptor synaptonuclear signaling and neuronal migration factor)
- IL17RD (interleukin 17 receptor D)
- TAC3 (tachykinin precursor 3)
- FGF17 (fibroblast growth factor 17)
- SEMA3A (semaphorin 3A)
- FGFR1 (fibroblast growth factor receptor 1)
- RNF216 (ring finger protein 216)
- PROK2 (prokineticin 2)
- TACR3 (tachykinin receptor 3)
- GNRHR (gonadotropin releasing hormone receptor)
- DUSP6 (dual specificity phosphatase 6)
- PNPLA6 (patatin like domain 6, lysophospholipase)
- GNRH1 (gonadotropin releasing hormone 1)
